Organism: Homo sapiens
Source: KEA3, STRING library
Content: functional partners from STRING

Associated proteins (1302):
KIF5A, E2F1, SLC11A2, PDK4, DSTN, NPC2, PTPN3, MAP3K5, GGT1, PPP2R2C, TSSK6, RBPJ, KDR, IL13RA1, BMPR1B, IGF2, DVL2, PLG, SMURF1, NCK2, ZNF436, TGFBR2, GDF9, FN1, CORO1C,
RGS7, ALG1L2, TLR5, PELI2, E2F3, PGLS, RABL2B, ARF1, PTCH2, TNFRSF12A, ID2, RAB25, SMAD7, FNBP1L, NR1H2, PCDHB8, UBE2Q2, UBE2D3, MMP8, BMI1, CSNK2B, PTCRA, FKBP1C, PTPN1, MAP2K2,
OR2AG1, LUM, RHOBTB3, LMBR1, CDC14A, PTPN7, SNX6, A1BG-AS1, SKOR2, MGP, FOXF1, ARRB1, DPT, ERBB3, FKBP5, CUL2, ITIH4, SETD1A, FCER1G, ALG11, NEO1, IFNA21, USP32, GRB7, FAM194C,
BMP10, RAP1A, BDNF, GATA1, NOTCH3, CDC34, F13A1, ANKRD52, WHRN, ADGRA2, PTPRJ, VAV2, TIE1, SFMBT1, EGF, C1QB, BAZ1B, TMEM204, SH3PXD2A, ARL17B, APC2, RGS14, TGFBR3, ARL13B, BMPER,
SHROOM3, DERL1, RASGRP3, EFNA2, CLIC2, ARF3, HELZ2, PAK4, JAG1, TP53, FURIN, PARD6G, IL7, ABI2, SRGAP2B, TLR3, PDZD7, GYS1, NES, A1CF, GYS2, GPC2, ADAMTSL5, INHBE, STK32C,
FKBP9, SBF2, ALG1L1P, DOK4, AGRN, GJA4, LVRN, REN, IL15, PLCE1, WFDC1, ZNF622, TMEM225, NAV2, PPP2R3C, SBK1, YWHAB, USH1C, STK32B, ARL10, ACAN, RGS21, IRS4, RAP2A, GGCT,
GOPC, LEFTY2, TLR1, THBD, MAPK1, KMT2C, ERLEC1, CCNE2, CHAD, CRKL, CDKN1C, GDF2, VPS35, SMURF2, YWHAH, INHBB, PTPN11, LIG3, RAB14, LTBP2, PTPN12, TRIP10, CSF2RB, PTPRB, IPO11,
FGF2, RASL10A, INPP5K, ARL17A, ITGA5, DMC1, PKM, PXN, GRB2, SUFU, ESM1, ANGPT2, IL18, NKX2-8, GPC1, CHRD, FNBP1, UBE2C, SRGAP1, CFL2, UBE2O, CRK, SMARCC2, PTPN4, VEGFC,
PLCB3, DAAM2, CCM2, DSPP, AXIN2, NOS2, PIM1, MSTN, RGS16, E2F4, HIPK2, IFNA2, UBE2U, PTPRN2, CXCL10, IFNG, EFNA4, CD4, KDM6B, NUDT17, SHANK2, PPM1L, RHOB, DIRAS1, TLR8,
SDC4, DERL2, ZAP70, CREBBP, DERL3, ILKAP, NCKAP1, TGFBR1, PTPN22, ETNK2, FOXP3, HJV, H3C6, CDH11, PTPN21, RB1, NUMBL, MIS12, RPL10, ALS2CL, UBE2A, COL3A1, ENG, SHC1, EPAS1,
PPP2R5B, MAPK7, ENTREP1, TRIP6, FRAT2, BIRC6, PPP2R3B, SYNPO2, GDF7, BMP3, RHEB, SERPINE1, RBM28, ETNK1, CD80, ELN, NODAL, UBE2E2, ARL5B, XIAP, CD55, ARL4C, TLR9, TGFA, IL2,
LMBR1L, EGFR, PAH, RESP18, RALB, MRAS, NEB, RGS18, FRS3, TNS1, KCNK3, ACSL3, PTPRC, MAP2K5, DDX41, TFPI, DLX3, SHANK1, FRS2, HACE1, UBE2B, NIM1K, LAPTM4A, PIK3CB, GRK2,
LDB2, RGS2, PPM1B, PHLPP2, CFL1, ITPKC, RPL10L, PPP4C, ANKRD17, PARD6B, PPP2R3A, NANOS2, RAC3, AXIN1, LRIT3, TGFBRAP1, EYS, UBE2S, SMAD9, KMT2B, FLNC, FMNL3, AP2M1, IL4R, PFKFB4,
ASPN, TIMP3, DHH, H3C4, MYC, COL4A1, REM1, RGS19, RND3, STAT4, MDM2, TAB1, ADRA1B, UBE2D4, PARD3, PRAM1, ARAP2, NCK1, APLNR, PROX1, CBLN2, ACVR2B, NAV3, PLCD4, EFNB3,
PPP3CA, SAXO6, ITGBL1, PTPRF, ERAS, LRRC32, GJA5, BGN, RRAD, OCLN, VPREB1, RGS5, INPP5B, APLN, PPP2CA, SCYL1, CD248, ARHGAP20, ZNF79, UBE2D1, LTBP1, PRKAA1, KIF24, LTBP4, MLEC,
RAP2C, SAMSN1, COL5A1, PPP2CB, SASH3, UBE2L6, MAPK8, SLC16A9, NTF3, TXNL1, PODN, KIAA1614, ALCAM, STAT3, TRAF7, PTPN9, IRAG1, STK40, CAPZB, IGDCC3, CASKIN2, DOK1, PTPRZ1, RHOBTB2, PLCD3,
SKP1, YWHAQ, ESR1, SRRM1, RAB42, ASH2L, SMC1A, SMAD6, TP53RK, DVL3, IRF1, CXCL9, BAMBI, FRZB, SEMA7A, EFEMP2, APP, KDM6A, CD34, MYH11, MAP2K7, NANOS1, NRAS, MXI1, PDP1,
YWHAZ, TRIM23, RAB12, TAGAP, BPTF, MAP3K15, TIAM1, KMT2D, PKP4, BGLAP, SGK3, NIPAL2, VEGFD, TAF7, PIDD1, UCK2, SIL1, RRAS, YWHAE, PPBP, PLCH2, PTPRH, FKBP1B, DAB2, ECI2,
CSNK1A1, ALB, TMED10, SPNS2, CCNE1, TLR6, ARHGEF15, KITLG, PF4, RAB4A, ALG2, CD40, PTPRU, PRKAA2, TLR4, SLC22A11, ANKRD28, RIT2, TMCO5A, ARL15, EYA1, PPM1F, ROBO4, PP2D1, DOK2,
PEG10, SHC3, CD86, MAPK6, UCKL1, CMKLR1, NOG, TLR2, CTNND2, CD68, CDH5, PRKAB1, ARL11, MPDZ, TMEM184B, APC, RHOJ, DCN, CDC42, PTPRT, SFN, PPM1N, PODXL, EYA4, FAT4,
ABI3, MAP3K6, MMP9, SLIT3, TEK, SHC4, GDF1, LRRK2, GLMN, PJA1, LRGUK, TRIM46, CTSC, IGHV3-11, PTPN2, ACE, LRRIQ4, GDF3, CORO2B, DYNLT1, MYCBP2, MAPK8IP2, MYD88, TLR10, PPP2R5D,
SLC18A3, RHOD, SLF1, STK32A, FST, VEGFA, MXRA5, IGSF1, GRID2IP, RHEBL1, DOK6, MMP1, SLC2A9, AIF1, KIF16B, YWHAG, KIF3B, ARF5, RASL11A, KAT2A, EYA2, PIM2, AK1, CD3G, ONECUT1,
H3C3, INPP5E, BMP6, WIF1, TNFRSF8, SPNS1, PAK3, TSC22D1, PANX1, RASD1, TM4SF18, NTF4, TAF7L, IL17A, PAG1, SRGAP2, CDH1, RUNX2, WDR5, KIF5B, PTPN6, SHC2, GDF10, TNFRSF25, PPP1CC,
CCN2, ARL9, SMAD1, TIAM2, INHA, PTPRE, IGLL5, RGS17, PTPRD, KIF5C, LRIG2, B3GNT4, DLX4, NFATC2, PPM1K, IL2RG, EIF2AK4, CXCL12, RAC2, ABI1, AR, ATAD2B, RHOT2, PTPN18, GPC5,
PLCZ1, RHBDL3, SLK, SKOR1, SEL1L, PPP3CB, ARL16, PDZD2, INPPL1, FOLH1, NCSTN, GDF6, DLL4, ZBTB39, TMEM184A, PIK3CA, CXADR, TARBP2, ENO2, ACVR1, CD69, ERBB4, INS, PLAT, MMP10,
TBKBP1, SLIT1, EPO, BMP2, PTK2, STK10, CBLC, PATJ, DMD, GRAPL, DROSHA, ACVR2A, IL21R, RHOF, GIPC1, SDC3, ENO3, MYL7, FMNL1, GPC3, KIAA1671, CHKB, WAS, LRRN1, RASA1,
PTPRN, ADGRF5, CFH, ATR, LYVE1, RGS4, PTPRO, KRT5, SPRY1, PDGFRB, CBLB, PLCG2, MIB2, PLCD1, FMOD, TMEM171, IL1B, PTPRA, SMOC2, UGP2, RGS1, RAD51D, PPM1A, ALK, ZNF423,
IGHV3-43D, CD44, RASL10B, NLK, FPR2, H3-4, VASH1, IQGAP2, MAPK12, BMP4, PFKFB2, DIP2B, EFNB1, KRAS, EDARADD, CLDN5, TRAF6, KIF2A, HIPK1, IRS2, HEY2, PPP2R5E, RAB2B, CORO1B, RHOA,
AMH, FRAT1, TSR1, ULK4, H3-7, H3C10, EGFL7, ID3, INHBC, SETD2, PDPR, GPR84, ARL4A, FKBP8, UBE2Z, CAV1, ACKR3, CCR5, PLCB1, GEM, VWF, DIRAS3, ARL14, TAMALIN, COL2A1,
MAPK4, CSF1R, UBE2K, SMAD4, GLRA1, RGS13, VAV3, GDF11, EDNRA, IHH, RHOBTB1, PRRX1, NSMCE3, PPP2R5C, ZFYVE1, RAB2A, KANK3, CLIC5, PLA2G4A, KLF4, RGS11, LEFTY1, EP300, FLNA, TBX4,
KCNA5, DOK7, ZFYVE21, SYNJ1, CAMK2D, PDPK1, HOXA7, C1QC, EDN1, FKBP4, UBE2G1, TJP3, TMEM184C, MAGI3, BAZ2A, ATXN2L, INHBA, VAV1, MMP3, TRIB1, RMC1, UAP1, JUN, IL13RA2, GRAP,
PLVAP, CDC14B, RASL12, NRARP, H3C2, WDFY2, ACTB, CD93, MYF6, FZD1, HGS, UBE2E1, SKI, NR4A1, PTPRG, FNDC1, SLC2A10, THBS1, SOCS1, PTCH1, TBX21, NUMB, AGGF1, PPEF2, COL1A2,
PDZD11, NAALADL1, H3C7, GLCE, IGHV3-15, ARF4, PREX1, ENO1, LRIG1, CREG2, RBL2, RND1, WDR64, SMARCC1, HAMP, RGMB, BMP8A, HSP90AB1, BMP5, INPP5D, IL6, LNX2, MPZL1, ARL5A, CSNK1A1L,
SMAD2, KIF2B, C1QA, RREB1, RHOV, UBE2D2, NHERF4, ACVR1C, ARL5C, ARAP1, CDR1, CSRP2, HSPBP1, ESAM, RRAS2, PREX2, SFRP4, FAM161A, FKBP11, SASH1, CDR2, ATP11B, DCHS1, IL19, SMC1B,
EYA3, VCP, ANGPT1, SYNJ2BP, POU6F2, RALA, IL13, NR2F2, TAGLN, EIF2S1, GAK, ITSN2, FKBP2, DLG5, NPIPA1, RHOT1, DUSP5, ALG1, SLC11A1, PIGA, AGTR2, SLC2A1, NANOS3, LONRF2, TMBIM1,
IL6ST, SPRY2, HGF, IL20RA, FPR1, PPTC7, JAM3, PARD6A, NFAT5, PAK5, RASL11B, LRP5, RABL2A, PEAR1, PASK, KMT2A, LRIT1, SMAD5, IL23R, LRG1, CTNNB1, CD19, GREM1, RORC, DUSP1,
CSRNP2, STK11, SOX17, IL5, ACSL4, PPM1E, PTPRK, MYSM1, IL17F, PTPN23, FLT4, ESYT2, EFNA1, DOK5, NHERF1, E2F6, TRAP1, BUB1B-PAK6, SEMA3G, HSP90AA1, GPN2, SMAD3, BMP8B, ESYT1, TGFB1,
PDP2, CDK5R1, NFKB1, ACVR1B, GAS7, XRCC3, FKBP1A, PECAM1, RALGPS1, UBE2T, IGF1, MRPL16, PDGFB, RAD51B, HIF1A, FCHSD2, CPLANE2, UBE2J1, MTOR, EFNA3, FBN1, EFNA5, ADAMTS5, FRMPD2, PLCB4,
HSPA12B, PLCH1, RHOH, DUSP3, STAT1, VGLL2, CLIP4, PRELP, ARL8B, ID1, FOS, CYCS, OS9, SH2D1B, HES5, AMHR2, ADGRL4, RABGEF1, PAK1, ARHGAP4, PRKAB2, E2F2, SRGAP2C, UCK1, RGS8,
RGMA, FCHSD1, PLCG1, SPNS3, ECM2, BMP1, BMP15, ERBB2, ARL6, GAPDH, ATXN2, IRS1, PDCD10, CERS1, APOE, CORO6, OCRL, TLR7, SOX18, INPP5J, ISLR, CYTIP, ANGPT4, MIEF1, PPP1CB,
PPP6C, SST, CRIPTO, CORO1A, GLRA3, GAST, STAB1, HTR7, CLEC14A, TNFSF11, ITSN1, DNAJC27, DDX5, EMILIN1, CORO2A, RGS9, PANK3, FLNB, IFNA17, ANKHD1, SEMA3C, RHOG, TRIB2, GATA3, TJP1,
EHBP1, GPC4, RAC1, VIP, RAB39A, TGFB3, TRIB3, ENPEP, IL3, PTPN20, NRP1, CHKA, HSPG2, STAT6, SYNJ2, PAWR, UBE2Q1, PVR, DHRS12, UNC5B, SH2D1A, ARHGEF16, RHOU, UBE2R2, ICAM1,
CASK, PRKAG2, CHAT, PCDH12, DAAM1, DIRAS2, ARL3, PTPRR, PLCL2, CABP1, IFNGR1, SLC6A4, ADCY4, PLCB2, LOC102724560, TGFB2, GRIP1, CXCR4, SLC17A1, ITGAV, RASD2, FKBP14, PRKDC, RAB11B, MAPK3,
SLC26A10P, MAPK15, IL16, EFNB2, ADRA1D, LRP5L, NOTCH1, SLC25A24, SEMA4C, CPQ, KAT2B, RALGPS2, SNCA, CCL2, CTLA4, H3C12, ZFYVE19, FZD4, DIABLO, E2F5, SHH, IL4, CD59, IKZF4, HEY1,
NAALAD2, ATP6V1H, MYL9, COX7A1, MYCT1, RAD51, PTPRM, RND2, ITGB6, FKBP15, PDZK1, TSC2, ITGAX, SLAMF1, FOXC2, PCDHGA12, TMEM100, PAK2, PPP5C, PARD3B, NHERF2, ICOSLG, NOTCH4, MAP2K1, HRAS,
MASTL, RAB39B, UBE2N, RAP2B, FMN1, PTPN5, RGS6, TSSK3, PFKFB3, KLF3, PGF, NGFR, GPC6, CDKN3, EMILIN2, LAPTM4B, SMOC1, ZFYVE9, EDNRB, SGTA, INS-IGF2, H3C11, RBL1, NOS3, SAMD5,
ARL4D, FKBP6, PPP2R5A, DNAJC22, FKBP10, RERG, ACKR5, GRIP2, ESYT3, NGF, REM2, RADIL, PLCL1, RAB11A, FLT1, HOXA5, TJP2, IDS, PPM1G, C8B, SHROOM2, NCKAP1L, RHOC, VCAM1, PDGFRA,
ARF6, DRGX, SP1, WFIKKN2, COL1A1, SGCE, KLF6, SLIT2, SYNGAP1, H3C1, HOXD1, RERGL, UAP1L1, TTC4, ARAP3, RIT1, PFKFB1, CXCL8, PIK3CG, TIMP1, CA2, GATA2, UBE2I, SRGAP3, WASL,
SELE, FMNL2, UBE2E3, SGK1, PDCD4, TSSK1B, JAG2, SKIL, HNF4G, RHOQ, PPP3CC, PTEN, MELK, MEF2C, ITPKB, CDH2, PAEP, SP2, HSP90B1, AKT1, SNX16, ITGB8, ARL1, OR13H1, MAPK14,
BMP7, KRIT1, MMP13, RGS10, RGS3, KLF2, KIF2C, LNX1, ITGAM, PTPRQ, AGTR1, PTPN14, STC1, HUNK, MMP12, SNRNP70, TSSK4, IFNA1, TPRXL, GDF15, GRK5, PKLR, IL9, PPP5D1P, JUP,
PTPN13, MIB1, PTPRS, FKBP7, ARL8A, PIM3, IGHV4-38-2, ACTR1A, RGS12, BMPR1A, IGFBP7, FKBP3, PPP1CA, PPEF1, RAP1B, GSN, CBL, UBE2L3, RAD51C, TSSK2, ZYX, CNGA1, LRIG3, UBE2W, BMPR2,
FOXO3, JUND, GRAP2, WNT10A, LRCH4, RGS20, PPM1D, GDF5, NME8, RAB4B, DOK3, FPR3, FGFR1, ACTA2, TNF, CECR2, DVL1, AZI2, CLEC3B, MAPK13, EPHB4, MAPK11, FAM174C, EGFLAM, SDC1,
KIT, PIK3CD

Kinase: ACVRL1 (activin A receptor like type 1)
